Set: TG(18:3(9Z,12Z,15Z)/16:1(9Z)/22:5(7Z,10Z,13Z,16Z,19Z))
Species: Homo sapiens
Database: Harmonizome dataset HMDB Metabolites of Enzymes
Link: http://www.hmdb.ca/metabolites/HMDB55208
Set type: metabolite
Association: protein-metabolite associations by manual literature curation
Measurement: association by literature curation

Genes (34):
- LIPG (lipase G, endothelial type)
- APOA5 (apolipoprotein A5)
- PNLIPRP2 (pancreatic lipase related protein 2 (gene/pseudogene))
- MTTP (microsomal triglyceride transfer protein)
- PNLIP (pancreatic lipase)
- MOGAT1 (monoacylglycerol O-acyltransferase 1)
- APOB (apolipoprotein B)
- CETP (cholesteryl ester transfer protein)
- DGAT1 (diacylglycerol O-acyltransferase 1)
- MOGAT2 (monoacylglycerol O-acyltransferase 2)
- CPT1B (carnitine palmitoyltransferase 1B)
- LIPE (lipase E, hormone sensitive type)
- LIPC (lipase C, hepatic type)
- APOA1 (apolipoprotein A1)
- MGLL (monoglyceride lipase)
- PNPLA3 (patatin like domain 3, 1-acylglycerol-3-phosphate O-acyltransferase)
- DGAT2 (diacylglycerol O-acyltransferase 2)
- APOA4 (apolipoprotein A4)
- PLB1 (phospholipase B1)
- CPT1A (carnitine palmitoyltransferase 1A)
- MOGAT3 (monoacylglycerol O-acyltransferase 3)
- LPL (lipoprotein lipase)
- CPT2 (carnitine palmitoyltransferase 2)
- SLC27A1 (solute carrier family 27 member 1)
- PNLIPRP1 (pancreatic lipase related protein 1)
- LIPA (lipase A, lysosomal acid type)
- P4HB (prolyl 4-hydroxylase subunit beta)
- CEL (carboxyl ester lipase)
- CES1 (carboxylesterase 1)
- APOC3 (apolipoprotein C3)
- LIPF (lipase F, gastric type)
- PNPLA4 (patatin like domain 4, phospholipase and triacylglycerol lipase)
- CD36 (CD36 molecule (CD36 blood group))
- APOE (apolipoprotein E)
